GO term: negative regulation of tyrosine phosphorylation of STAT protein
Species: Homo sapiens
Database: Gene Ontology annotations
Description: Any process that stops, prevents, or reduces the frequency, rate or extent of the introduction of a phosphate group to a tyrosine residue of a STAT (Signal Transducer and Activator of Transcription) protein.
Identifier: GO:0042532
Synonyms: down regulation of tyrosine phosphorylation of STAT protein; down-regulation of tyrosine phosphorylation of STAT protein; downregulation of tyrosine phosphorylation of STAT protein
Parent terms: is a regulation of tyrosine phosphorylation of STAT protein; is a negative regulation of receptor signaling pathway via JAK-STAT; is a negative regulation of peptidyl-tyrosine phosphorylation
Regulates: negatively regulates tyrosine phosphorylation of STAT protein
Aspect: biological process
Evidence codes: IDA direct assay; IMP mutant phenotype; NAS non-traceable author statement

Genes annotated directly (6):
- IL2RG (interleukin 2 receptor subunit gamma): involved in, NAS PMID:23610432
- IL7 (interleukin 7): involved in, NAS PMID:23610432
- IL7R (interleukin 7 receptor): involved in, NAS PMID:23610432
- PARP14 (poly(ADP-ribose) polymerase family member 14): involved in, IMP (happens during cellular response to type II interferon; has input STAT1) PMID:27796300
- PIBF1 (progesterone immunomodulatory binding factor 1): involved in, IDA PMID:16393965
- PTPN2 (protein tyrosine phosphatase non-receptor type 2): involved in, IDA PMID:12359225

Complexes and other annotated entities (1):
- Interleukin-7 sIL7RA-IL2RG receptor-ligand potentiating complex: involved in, NAS PMID:23610432
